GO term: mitochondrial fission
Species: Candida dubliniensis CD36
Database: Gene Ontology annotations
Description: The division of a mitochondrion within a cell to form two or more separate mitochondrial compartments.
Identifier: GO:0000266
Synonyms: mitochondrial division
Parent terms: is a mitochondrion organization; is a organelle fission
Child terms with annotated genes: mitochondrial membrane fission (1)
Aspect: biological process
Evidence codes: IEA electronic annotation

Genes annotated directly (1):
- CD36_82240 (uncharacterized protein): acts upstream of or within, IEA

Further genes annotated to more specific terms (1):
DNM1
